GOBP_NEGATIVE_REGULATION_OF_PROTEIN_MATURATION
Homo sapiens, MSigDB 2026.2.Hs, GO biological process

negative regulation of protein maturation

Exact source: GO:1903318

Members (22):
NLRP7, MDM2, SERPINF2, CHAC1, AKT1, GAS1, PLAT, SERPINE1, PLAU, SNX12, MIR152, LRRK2, MAGEA3, CTSZ, TMEM98, PRNP, FGA, SERPINE2, USP17L2, THBS1, ACP4, FURIN
